Organism: Drosophila melanogaster
Source: Gene Ontology annotations
Aspect: molecular function
Evidence codes: IDA direct assay; IPI physical interaction

Genes annotated directly (2):
- LpR1 (Lipophorin receptor 1): enables, IPI with GLaz PMID:33893307
- ptc (patched): enables, IDA PMID:18198278

Further genes annotated to more specific terms (1):
- LRP1 (LDL receptor protein 1)

GO term: lipoprotein particle receptor activity
Combining with a lipoprotein particle and delivering the lipoprotein particle into the cell via endocytosis. A lipoprotein particle, also known as a lipoprotein, is a clathrate complex consisting of a lipid enwrapped in a protein host without covalent binding in such a way that the complex has a hydrophilic outer surface consisting of all the protein and the polar ends of any phospholipids.
Identifier: GO:0030228
Synonyms: lipoprotein receptor activity
Parent terms: is a cargo receptor activity
Child terms with annotated genes: low-density lipoprotein particle receptor activity (1)
